mesenchymal cell proliferation involved in lung development
Mus musculus, Gene Ontology annotations

The multiplication or reproduction of cells, resulting in the expansion of a mesenchymal cell population that contributes to the progression of the lung over time. A mesenchymal cell is a cell that normally gives rise to other cells that are organized as three-dimensional masses, rather than sheets.

Identifier: GO:0060916
Parent terms: is a mesenchymal cell proliferation; part of lung development
Aspect: biological process
Evidence codes: IDA direct assay; IMP mutant phenotype

Genes annotated directly (4):
- Tbx2 (T-box 2): involved in, IMP PMID:27720610
- Shh (sonic hedgehog signaling molecule): acts upstream of or within, IDA PMID:9006067
- Fgfr2 (fibroblast growth factor receptor 2): acts upstream of or within, IMP PMID:16989802
- Ctnnb1 (catenin beta 1): acts upstream of or within, IMP (occurs in lung) PMID:17128274; IMP PMID:18231602
